Set: Toposome
Species: Homo sapiens
Database: Harmonizome dataset CORUM Protein Complexes
Link: http://mips.helmholtz-muenchen.de/genre/proj/corum/complexdetails.html?id=924
Set type: protein complex
Association: protein-protein complex associations from curated complexes
Measurement: association by literature curation

Genes (7):
- DDX21 (DExD-box helicase 21)
- DHX9 (DExH-box helicase 9)
- HNRNPC (heterogeneous nuclear ribonucleoprotein C)
- PRPF8 (pre-mRNA processing factor 8)
- SRPK1 (SRSF protein kinase 1)
- SSRP1 (structure specific recognition protein 1)
- TOP2A (DNA topoisomerase II alpha)
